XBP1 (X-box binding protein 1)
Homo sapiens, ChEA3, ARCHS4 co-expression library

Content: the 300 genes whose expression follows the factor's most closely across public RNA-seq samples

Co-expressed genes (300):
FOXA1 STARD10 SPDEF SPTSSB GATA3 CDH1 ZNF217 PSMD6 ESR1 CYB561 SMARCD2 ESRP2 TRIM37 GRHL2 SLC39A6 MLPH RPS6KB1 KRT8 HID1 KRT19 NHERF1 PPM1D CSDE1 GFRA1 LLGL2
KRT18 CERS2 ALDH3B2 ERBB3 TTC39A NCOA3 BCAS3 AKT1 CDC50B AP1M2 USP32 MYO5C EPN3 TSPAN13 STC2 GREB1 CORO1B TRPS1 SSH3 TMEM64 TBC1D9 UGDH CREB3L4 AZGP1 BRIP1
CLDN3 SURF4 ELAPOR1 TJP3 AGR2 APH1A NHSL3 PRLR CPT1A ERGIC1 ZBTB42 FKBP4 CELSR1 HSPB1 TMED2 EEIG1 CDC42BPG P4HB PLEKHF2 APPBP2 RAB25 PRMT6 RAB1B PREX1 SMIM14
RBBP8NL SEMA3C MUC1 SACK1H SYNGR2 LMAN2 EPCAM TMBIM6 GSE1 H2AJ SPINT1 RPN1 CANT1 RHOD SLC9A2 PPP1CA ST14 ABCC11 PRR15L KDELR2 NRAS SEPHS2 SCUBE2 CLTC TMED10
SERPINA6 HIPK1 HEATR6 EMP2 HOXC13 NECTIN2 SLC7A2 ATP2C2 TRIB3 CCDC47 TMED9 SEC16A LRATD2 TSPAN15 SPINT2 ANXA9 RPS2P5 LURAP1L KCTD3 KRT80 ESRP1 PRELID1 SEC61A1 SH3GLB2 BCAM
AREG CLDN7 DOK7 CACNG4 IGSF3 ELMO3 ISOC1 CACNA1H LSR TMC4 JUP SLC25A24 CGN TPD52 GALNT6 PDIA3 PPP4C CELSR2 ENSA ARRDC1 TC2N IQANK1 ARHGEF16 IRX5 AHCYP3
GALNT3 FXYD3 GOLPH3 AMBP VANGL1 MAL2 SULF2 NELFCD CRACR2B INHBB SERP1 SLC2A4RG BICDL2 ZNF703 GPR160 YIF1A ID1 SACK1B VMP1 EFHD1 TMED3 ELF3 PTPA RPN2 SLC25A10
TFF3 DCPH1 PPIB ATP8A2P1 DNAJB11 SSR2 RHPN1 RHOB F11R DPP3 NR1H4 FUCA2 GNB2 PPP1R3D MYDGF CUZD1 SLC43A1 TFF1 SPR COPG1 SREBF1 ATP6AP1 IRX3 HGD TXNDC11
TSKU PDXDC1 CPB1 IDH2 JPT2 CDS1 JTB ETFA AGR3 PIEZO1 SOWAHB RGL2 SRPRA ARF1 DDR1 GORASP2 BAMBI THEM6 SRSF9 HOXC11 PPP1R16A ZNF532 ATP8B1 MYO1D TRIM4
PROM2 NHERF2 CPA2 DNPEP PRR15 CRABP2 BLTP2 HM13 DYNC2I2 LDHB S100P SLC44A4 FAM174B CYP4F23P RAB11FIP1 COL6A4P1 ARFIP2 SDF2L1 PREB GNPNAT1 SIAH2 CAPN9 FGFR4 IGF2BP3 RHBDD3
NMD3 CA12 ERMP1 TRAM1 PKP3 N4BP3 ZNF664 PGR ALG2 KIF12 EFNA1 PLXNB2 THOC7 VPS37C IGKC G6PD BMP7 PCK2 MYH14 FAM120A NET1 FGL1 MSX2 GJC1 COPE
CYC1 TMEM184A ADD2 NAT1 GRINA EEF1D ASGR2 ZNF512B CCDC88A TSPAN1 PTPRF ADAM15 QKI EPS8L2 SEC13 CIB1 SLC25A1 NIPAL2 EEF1A2 SCAMP2 CDK2AP2 NPEPL1 CEP170 REG1B TPD52L1
